# SITRAVATINIB

Organism: Homo sapiens
Source: Harmonizome dataset DGIdb Drug Targets 2026
Set type: drug
Association: protein-drug associations by data aggregation and curation
Measurement: association by data aggregation

Genes (14):
EPHA3, DDR2, MERTK, MAP3K20, AXL, MET, FLT3, PDGFRA, NTRK1, RET, FLT4, FLT1, KIT, KDR

Link: https://dgidb.org/results?searchType=drug&searchTerms=SITRAVATINIB
